# cytoplasmic microtubule (GO:0005881)

Organism: Drosophila melanogaster
Source: FlyEnrichr library GO Cellular Component 2018
Set type: genes annotated to a Gene Ontology cellular component

Genes (19):
alphaTub67C, Apc, Apc2, CG11125, CG15306, CG18190, CG2955, CG32371, CG32591, Eb1, Kat60, klar, Klp10A, Lis-1, Mst27D, pigs, pod1, tau, tum
